# TG(20:4(5Z,8Z,11Z,14Z)/22:4(7Z,10Z,13Z,16Z)/o-18:0)

Organism: Homo sapiens
Source: Harmonizome dataset HMDB Metabolites of Enzymes
Set type: metabolite
Association: protein-metabolite associations by manual literature curation
Measurement: association by literature curation

Genes (34):
APOA1, APOA4, APOA5, APOB, APOC3, APOE, CD36, CEL, CES1, CETP, CPT1A, CPT1B, CPT2, DGAT1, DGAT2, LIPA, LIPC, LIPE, LIPF, LIPG, LPL, MGLL, MOGAT1, MOGAT2, MOGAT3,
MTTP, P4HB, PLB1, PNLIP, PNLIPRP1, PNLIPRP2, PNPLA3, PNPLA4, SLC27A1

Link: http://www.hmdb.ca/metabolites/HMDB54253
